TG(18:0/20:0/20:3n6)
Homo sapiens, Harmonizome dataset HMDB Metabolites of Enzymes

Link: http://www.hmdb.ca/metabolites/HMDB44791
Set type: metabolite
Association: protein-metabolite associations by manual literature curation
Measurement: association by literature curation

Genes (34):
- APOA1 (apolipoprotein A1)
- APOA4 (apolipoprotein A4)
- APOA5 (apolipoprotein A5)
- APOB (apolipoprotein B)
- APOC3 (apolipoprotein C3)
- APOE (apolipoprotein E)
- CD36 (CD36 molecule (CD36 blood group))
- CEL (carboxyl ester lipase)
- CES1 (carboxylesterase 1)
- CETP (cholesteryl ester transfer protein)
- CPT1A (carnitine palmitoyltransferase 1A)
- CPT1B (carnitine palmitoyltransferase 1B)
- CPT2 (carnitine palmitoyltransferase 2)
- DGAT1 (diacylglycerol O-acyltransferase 1)
- DGAT2 (diacylglycerol O-acyltransferase 2)
- LIPA (lipase A, lysosomal acid type)
- LIPC (lipase C, hepatic type)
- LIPE (lipase E, hormone sensitive type)
- LIPF (lipase F, gastric type)
- LIPG (lipase G, endothelial type)
- LPL (lipoprotein lipase)
- MGLL (monoglyceride lipase)
- MOGAT1 (monoacylglycerol O-acyltransferase 1)
- MOGAT2 (monoacylglycerol O-acyltransferase 2)
- MOGAT3 (monoacylglycerol O-acyltransferase 3)
- MTTP (microsomal triglyceride transfer protein)
- P4HB (prolyl 4-hydroxylase subunit beta)
- PLB1 (phospholipase B1)
- PNLIP (pancreatic lipase)
- PNLIPRP1 (pancreatic lipase related protein 1)
- PNLIPRP2 (pancreatic lipase related protein 2 (gene/pseudogene))
- PNPLA3 (patatin like domain 3, 1-acylglycerol-3-phosphate O-acyltransferase)
- PNPLA4 (patatin like domain 4, phospholipase and triacylglycerol lipase)
- SLC27A1 (solute carrier family 27 member 1)
